Hypospadias, Hypertelorism, Upper Lid Coloboma, and Mixed-Type Hearing Loss
Rattus norvegicus, Rat Genome Database disease ontology annotations

Identifier: DOID:9005518
Parent terms: is a hypospadias; is a coloboma; is a Hearing Loss, Mixed Conductive-Sensorineural; is a Hypertelorism
Evidence codes: ISO sequence orthology

Genes annotated directly (1):
- Cdh11 (cadherin 11): ISO from ClinVar PMID:25741868
